Factor: hth (homothorax)
Organism: Drosophila melanogaster
Source: ChIP-Atlas target genes
Method: ChIP-seq peaks within 1 kb of the transcription start site, averaged over public experiments; at most 1,000 genes are listed

Genes ranked by mean peak score (999):
H15, ORY, noc, en, wdp, CG2003, B-H2, mid, dan, Dtg, hth, CG13045, grn, Dys, CG31729, CG9331, Tapdelta, lbl, comm2, ph-d, CG42272, Gclm, CG17625, PPP4R2r, CG2887,
Hex-A, wun, mirr, FoxK, Sema5c, tio, AOX4, toc, rump, shn, dpa, didum, CG4496, Ptp10D, spi, lmgB, lmgA, CG17834, Orct2, for, blot, Sema1b, HPS4, tmod, Treh,
Src42A, gish, Su(z)2, saturn, ph-p, CG14502, CG7720, SoxN, CG13252, mlt, CG12581, CG4766, Prosalpha6, Npc1a, Secp43, ND-B8, par-1, Scr, CG11109, Arf1, Myo61F, Fatp3, ex, psq, otk2,
hts, CalpA, CG7702, goe, CG46443, CG34193, Btk, CG43401, imd, Dp1, gsb-n, Tollo, Ran, Lint-1, CG43980, Su(var)2-HP2, Sec61beta, CG9986, Patr-1, bdwf, Mur89F, IntS6, Rtel1, Aldh-III, Glyp,
Dpit47, Adf1, Pde8, PAN3, Kank, lbe, tsh, Cht5, CG9801, Mmp2, stwl, CG3919, Inx2, CG30323, alt, CG46339, mam, Lim1, magu, ko, CG3386, glo, COX5A, peg, nw,
Raf, cic, Pepck2, Hsp70Ba, CG12093, Atg2, inv, Nadk1a, Coop, lute, CG42748, Nasp, Pep, pio, CG13073, MEP-1, RpL22-like, Cpr49Ah, PIG-F, Lon, CG33453, CG12984, ec, chb, CG42663,
esn, CG6891, tfc, AsnS, Ac78C, CG6739, CG43319, Ent2, Trmt6, Sox14, Ndfip, Krn, crp, mfrn, Gp93, Nf1, Ir60e, CG13585, eyg, Glut1, CG8306, spri, CG11145, ssp3, jigr1,
CG8568, CG32243, CG11357, UbcE2H, IP3K2, cindr, CG43098, Nox, Gfat1, tok, CG13630, Syx5, CG5861, gcl, CG14767, Hsc70-3, drpr, bun, ptc, Lpin, Pih1D1, PPP1R15, MRP, dup, SRPK,
CG32137, Argk1, GV1, CG4238, CG4914, hry, CG3349, ogre, Rtnl1, wake, Tsp, CG17211, CG18135, swm, Nedd4, Ctu2, U2af50, PIG-Q, CG43335, Lsd-2, wit, Tango8, Pisd, Atg6, CG30349,
CCT8, rost, sgg, Phk-3, ImpE2, mRpS10, CG34316, Art3, Inx3, odd, NetB, Mob2, tutl, Hsp67Ba, CG10628, Dus3, kay, vib, Snmp2, CG13377, vap, Shrm, CG12698, RpS13, CSN8,
CG33687, puc, tefu, Hsc70-4, Ptip, fd96Ca, Top1, mei-W68, knk, CG42615, l(3)neo38, CG1146, Cpr35B, twz, CG10822, CG12206, cu, CG32259, pum, fs(1)h, ap, nub, CG18507, Su(Tpl), CG13506,
br, RpS21, CG3104, CG11050, CG31517, CG32369, Ae2, fng, Amun, Msp300, Nuak, NK7.1, Fkbp12, AANATL4, tna, Fkbp14, CG2528, CG11438, p120ctn, Gbs-70E, HnRNP-K, CG18577, salr, Best2, CG43116,
bowl, foxo, CG33225, MFS3, E(spl)m4-BFM, CG12078, CG13917, ImpE3, Dp, CG2747, CG10903, CG30413, Acp32CD, CG34056, mld, T48, Pbp49, Pabp2, KP78b, KP78a, CG42516, CG32982, CG32512, Poxm, CkIalpha,
shot, Mdr49, RpL39, Rap2l, corto, Tina-1, Gapdh2, CG42762, Trf2, CG18766, Akap200, nrv1, Unc50, CG8043, CG11755, CG18549, heph, Zasp52, E(spl)m3-HLH, Duox, key, Orp8, phtm, Gp150, CG34460,
SLIRP2, Mkk4, ClpP, CtsL4, CG3961, dsx, brm, CtBP, CG5885, CG4598, CG14505, Arl1, tld, Cpr47Ee, Hnf4, Best1, CG5065, NiPp1, CG6805, ara, bin3, ago, Ttc7, Pgant1, PolE1,
mbc, Nup98-96, wgn, salm, geko, Ten-m, Hsp70Bb, aop, rho-7, ImpL2, CG8298, CG46460, rt, cora, CG15822, Irk1, CG46310, bark, PGAP3, Hsepi, CG2991, sob, CG34038, Chc, Mmp1,
Tat, Shc, Atxn7, CG14450, CG11367, lncRNA:CR43337, Dhc64C, jing, capt, Usp7, Tango14, CG17121, CG16786, VhaM9.7-c, ND-51, CG13994, CG6023, COX7AL2, CG13921, gsb, CG14257, CG7724, pippin, fz4, RabGGTa,
CG10005, dpy, px, numb, mRpL24, betaggt-I, chinmo, CG31075, zormin, ush, Vha16-1, Pdrg1, Pal1, tkv, Taf4, koko, Wdr37, CG13064, CG13050, CG11034, CG3355, Mtl, CG5611, eRF3, CG1607,
dap, sbb, Spn27A, E5, CG34310, CG17672, Hr3, Hdc, CG17738, qsm, grh, CG4259, beta-Spec, IntS2, CG10589, achi, CG43245, CG13151, CG13101, CG7988, CG7183, sturkopf, Herc4, NijB, CG1142,
al, NijA, LeuRS-m, mthl5, lig, Vti1b, Vha100-2, larp, ND-75, CG1632, MYPT-75D, CG3328, scpr-C, CG17726, Glut4EF, Drat, CG17294, CG13390, AdamTS-A, cutlet, Alh, ds, Rpp20, COX6B, CG33932,
CG18809, Ssl1, Chro, CG46304, CG7557, chas, CG13024, mura, Eip63E, CG5846, CG4658, CG5953, ND-19, Cpr60D, CG30161, TTLL4B, CG7484, Dyro, ATPsynB, lap, CG10055, Trl, CG6398, Mhcl, Cnx99A,
CG5674, CG14100, spn-B, Afti, ATPsynE, SKIP, Fum3, sea, crb, CG32816, pnt, Oatp30B, RhoGEF64C, betaTub60D, SMC2, Ercc1, gem, Tpc1, Alg-2, CG5555, myd, klar, Uba1, Gk1, CG13876,
ZnT86D, Ir68a, CG44174, Fdh, CG4596, Qtzl, CG18789, ACOX1, CG34347, CG12880, Ir94h, MICAL-like, CG11267, Spn88Ea, Dll, CG6878, Prps, CG9500, p24-2, drm, XRCC1, Unc-115b, Sox21b, CG3309, CG32939,
CG18542, CG12268, ttk, obst-A, mRpS23, CenG1A, CG46395, CG34398, bin, CG42671, Eip74EF, RnpS1, G9a, CG3038, CG7632, CG17768, CG11309, Tom, PKD, fal, dnr1, pb, wfs1, Nup133, CG46319,
CG43131, alphaCOP, CG13919, Npc2b, CG43694, Cyp6v1, CG6333, Tim10, Ppcdc, CG42497, CG42496, Upf1, Cp190, CG4338, CG43163, ctp, stg, kek4, CG6700, bru2, Slu7, Pkc98E, pnr, Dad, CG33229,
Hrb87F, B52, Fhos, CG2852, Irbp18, APP-BP1, caup, Taf5, Pex6, p38a, chn, CG6178, bmm, Tdrd3, Ent1, Mical, firl, Sirt1, Sb, DnaJ-H, CG8149, Piezo, CG3744, CG31381, CG11089,
Acbp1, step, Notum, RpL7-like, JhI-21, CG34164, tal-AA, tal-3A, tal-2A, tal-1A, CG18476, TER94, PRL-1, MED26, Sec61gamma, CG12237, blow, Adk3, verm, Cad86C, E(z), Cnep1r2, CG45544, CG17032, CG11857,
SpdS, Calr, stv, Msr-110, drn, Pyroxd1, Pp1-Y1, CG10747, dpp, CG33170, CG33169, CG42342, aos, CG33298, Os-C, CD98hc, gw, comm, CG8086, pbl, Rsod, Optix, CAP, l(3)73Ah, Syx8,
Ptp61F, Pdk1, Eip78C, CG32163, CG5973, Vps13, sqd, Sec61alpha, CG6055, plx, Rab23, emp, Svil, lilli, NTPase, Ir94f, CG6785, CG34021, lolal, ced-6, Rim2, l(2)gd1, Reps, zf30C, tst,
Pde11, alpha-Man-Ib, Pdhb, Decay, tun, eIF3c, CG8249, CCHa1-R, Hmbs, CG6770, CG2211, rl, mRpL4, CG4440, mtm, ND-MLRQ, CG9117, CG31643, mRpS26, Diap1, CG13698, Rm62, sktl, sd, PGRP-LE,
HP6, ASPP, qless, mRpL32, SA1, Gas41, dpn, Rbp9, E(spl)m2-BFM, l(2)k01209, heix, CG1850, CG17328, Sf3a2, Mnn1, CG42588, Sema2b, Gyf, CG5001, Tie, SLC5A11, CG8419, CG11353, Tbcd, CG11723,
CG11629, sgl, dgo, Prosbeta5, CG11170, neur, CG17544, edl, PGAP2, Clp, phr, CG30383, Ctf4, CG8067, Naprt, CG6959, rin, Prosap, Lk6, CG44838, CG31955, ft, tsl, eIF4EHP, dmGlut,
chif, CG18428, Gint3, E(spl)mdelta-HLH, CG42306, wda, Pex11c, Cyt-c-d, CG3788, CG31808, Muc30E, CG6006, CG7798, unc-5, mRpL11, Spn88Eb, Mau2, HtrA2, CtsL1, CG42806, CIA30, CG7601, CG43658, CG12075, CG14464,
kis, CG2225, Polr1D, Rh5, CG3909, Gsc, CG12680, meigo, net, Oscillin, Pka-R2, CG31869, CG14301, a, Mrp4, Sf3b3, Ing5, Ets98B, CG7099, Idh3g, CG4743, CG42553, Tbc1d15-17, Men, CG11617,
Ubi-p63E, elB, tey, RhoGAP18B, neo, Hsp70Bc, mthl10, Ugt317A1, vers, mRpL23, capu, alpha-Man-IIb, CG9004, Srp14, EloB, ms(3)K81, Rb97D, Hsp110, CG5500, gdl-ORF39, gdl, Z600, CG7841, Cad96Ca, CG13654,
Akt, Tsp42Ee, RapGAP1, P5CDh1, elav, Csk, CG9896, CG6565, CG1907, Bdp1, Smox, Mtap, CG6550, Nek2, bbg, fz3, REPTOR, pdgy, Fer2LCH, Fer1HCH, mamo, M1BP, CG9782, CG8202, Samuel,
Mnt, CG32720, ghi, CG3448, orb, Obp83g, CheA75a, Cdc16, CG7133, CG8490, CHES-1-like, Bacc, cnk, CG12896, GlcT, CG31076, CG2921, Traf4, CG9663, dysf, SrpRbeta, RhoGEF2, Phf5a, CG6511, CG32022,
CG31638, Socs36E, Lpt, CG5339, RpL3, His3.3B, CG6693, Sans, SCCRO3, CG31055, scny, mgl, brk, mab-21, Ino80, Aptx, CG32452, CG10936, ArfGAP3, mfr, Tsp66E, CG16959, CG10602, crc, CG46314,
CG1888, lncRNA:CR44335, cl, caps, Trp1, Gnpat, CG7382, CG5112, CG7639, Tcs5, CHMP2B, CG31743, dpr18, CycE, CG12395, CG10365, bib, Nfs1, CG18787, Sfp26Ad, Gpdh1, CG8026, Bicra, insc, GstO3,
dac, Myo10A, jim, Pld, D19A, CG7386, par-6, CG8188, KLHL18, GCC185, CG14478, CG10211, tai, Vha68-2, CG43051, zfh2, Jhbp2, C1GalTA, brwl, CG5390, CG4968, Ldh, CG3552, CG3437
